Srsf1 (serine and arginine-rich splicing factor 1)
Mus musculus, RegNetwork

Targets (75):
Prpf6, Ncbp2, Hnrnpul1, Prpf4, Srsf11, Hnrnpu, C1qbp, Sf3a1, Sf3a3, Srsf9, Snrpd1, Ncbp1, Snrnp70, Polr2e, Sf3b1, Dhx38, Gtf2f2, Snrnp200, Pard6a, Nxf1, Snrpd3, Hnrnpa0, Cstf3, U2af1, Polr2k,
Sugp1, Gtf2f1, Smc1a, Aire, Lsm2, Srpk1, Cdk13, Sf3b5, Hnrnpa2b1, Sf3b6, Prpf8, Tcerg1, Snrpf, Pcbp1, Cpsf3, Rbm5, Srsf3, Polr2g, Snrnp40, Snrpg, Srsf10, Cpsf1, Hnrnpf, Ccar1, Pcbp2,
Upf3b, Cpsf2, Dhx9, Polr2f, Tcf3, Polr2i, U2af2, Eftud2, Sf3b2, Cstf2, Sf3b3, Clp1, Rsrc1, Snrpa1, Sf3b4, Polr2l, Srpk2, Polr2h, Srsf6, Cdc40, Polr2j, Polr2b, Polr2d, Cpsf7, Khdrbs1
